# C1QL1

Organism: Homo sapiens
Source: Enrichr library BioPlex 2017
Set type: proteins that physically interact with the named protein or belong to its complex
Resource: http://bioplex.hms.harvard.edu/

Genes (17):
COL10A1, CD1E, NCEH1, MSRB3, CBLN4, HTR3A, CDC50B, DEFA5, YKT6, PNLDC1, TMED6, F7, FUT3, ICAM2, C1QTNF9, P2RX2, ZACN
